Organism: Homo sapiens
Source: CellMarker 2.0
Tissue: Undefined
Condition: normal

Marker genes (35):
- CX3CR1 (C-X3-C motif chemokine receptor 1): experiment (PMID 32640238)
- CCR2 (C-C motif chemokine receptor 2): experiment (PMID 32640238)
- IRF4 (interferon regulatory factor 4): company (PMID )
- CXCR1 (C-X-C motif chemokine receptor 1): review (PMID 30070144)
- CD14 (CD14 molecule): experiment (PMID 32640238)
- CD68 (CD68 molecule): experiment (PMID 32640238)
- CLEC10A (C-type lectin domain containing 10A): reported as CD301; review (PMID 30070144)
- Ly6c: experiment (PMID 32640238)
- CD209 (CD209 molecule): reported as DC-SIGN; company (PMID ); review (PMID 30070144)
- Fc: experiment (PMID 32640238)
- F4/80: experiment (PMID 32640238)
- MGL12: review (PMID 30070144)
- CXCR4 (C-X-C motif chemokine receptor 4): experiment (PMID 32640238)
- IL10 (interleukin 10): reported as IL-10; experiment (PMID 25038765)
- HLA-DR: experiment (PMID 26008983)
- VSIG4 (V-set and immunoglobulin domain containing 4): company (PMID )
- Fc-epsilon RI-alpha: company (PMID )
- CXCR: review (PMID 30070144)
- MARCO (macrophage receptor with collagenous structure): review (PMID 30070144)
- MRC1 (mannose receptor C-type 1): reported as CD206; company (PMID ); experiment (PMID 30559476, 32640238); review (PMID 30070144, 31176874)
- ARG1 (arginase 1): experiment (PMID 33457092); review (PMID 31176874)
- CD163 (CD163 molecule): company (PMID ); experiment (PMID 32640238); review (PMID 30070144, 32499779)
- FcRIV: experiment (PMID 32640238)
- CSF1R (colony stimulating factor 1 receptor): reported as CD115; company (PMID )
- Lectin: review (PMID 30070144)
- ITGAM (integrin subunit alpha M): experiment (PMID 32640238)
- STAT6 (signal transducer and activator of transcription 6): company (PMID )
- CCL22 (C-C motif chemokine ligand 22): review (PMID 31176874)
- CLEC7A (C-type lectin domain containing 7A): review (PMID 30070144)
- IL4R (interleukin 4 receptor): reported as CD124; experiment (PMID 32640238)
- CCL12: review (PMID 31176874)
- SIGLEC1 (sialic acid binding Ig like lectin 1): reported as CD169; experiment (PMID 32640238)
- MSR1 (macrophage scavenger receptor 1): reported as CD204; company (PMID ); experiment (PMID 32640238)
- scavenger receptor A: review (PMID 30070144)
- scavenger receptor B1: review (PMID 30070144)

Cell type: M2 macrophage, Undefined
Cell Ontology: CL:0000890
Papers: Interleukin-17 Indirectly Promotes M2 Macrophage Differentiation through Stimulation of COX-2/PGE2 Pathway in the Cancer Cells. Cancer research and treatment 2014 (PMID 25038765) | Monocytes and macrophages, implications for breast cancer migration and stem cell-like activity and treatment. Oncotarget 2015 (PMID 26008983) | The Role of Metabolic Remodeling in Macrophage Polarization and Its Effect on Skeletal Muscle Regeneration. Antioxidants & redox signaling 2019 (PMID 30070144) | Human microglia regional heterogeneity and phenotypes determined by multiplexed single-cell mass cytometry. Nature neuroscience 2019 (PMID 30559476) | MicroRNAs in juvenile idiopathic arthritis: Can we learn more about pathophysiological mechanisms?. Autoimmunity reviews 2019 (PMID 31176874) | Role of CC Chemokines Subfamily in the Platinum Drugs Resistance Promotion in Cancer. Frontiers in immunology 2020 (PMID 32499779) | Baseline Frequency of Inflammatory Cxcl9-Expressing Tumor-Associated Macrophages Predicts Response to Avelumab Treatment. Cell reports 2020 (PMID 32640238) | Identification and validation of poor prognosis immunoevasive subtype of muscle-invasive bladder cancer with tumor-infiltrating podoplanin + cell abundance. Oncoimmunology 2021 (PMID 33457092)
